Phenotype: enhanced autophagy
Species: Mus musculus
Database: Mouse Genome Informatics, Mammalian Phenotype annotations of single-gene genotypes
Description: enhancement of the catabolic process involving the degradation of a cell's own components through the lysosomal machinery
Identifier: MP:0030941
Synonyms: elevated autophagy; enhanced autophagocytosis; increased autophagy
Parent terms: is a abnormal autophagy

Genes whose perturbation gives this phenotype (13):
- Bbs4 (Bardet-Biedl syndrome 4): Bbs4<Gt1Nk>/Bbs4<Gt1Nk> PMID:31479441
- BC004004 (cDNA sequence BC004004): BC004004<em1Nju>/BC004004<em1Nju> PMID:35820707
- Cdnf (cerebral dopamine neurotrophic factor): Cdnf<tm1.1Uhb>/Cdnf<tm1.1Uhb> PMID:31783118
- Cilk1 (ciliogenesis associated kinase 1): Cilk1<tm1.1Zfu>/Cilk1<tm1.1Zfu> PMID:28380258
- Cisd2 (CDGSH iron sulfur domain 2): Cisd2<Gt(XS0445)Wtsi>/Cisd2<Gt(XS0445)Wtsi> PMID:22343142
- Clcn7 (chloride channel, voltage-sensitive 7): Clcn7<tm2Tjj>/Clcn7<tm2Tjj> PMID:19661288
- Cntnap4 (contactin associated protein-like 4): Cntnap4<em1Smoc>/Cntnap4<em1Smoc> PMID:32194851
- Fnip1 (folliculin interacting protein 1): Fnip1<m1Btlr>/Fnip1<m1Btlr> PMID:27303042
- Gbf1 (golgi-specific brefeldin A-resistance factor 1): Gbf1<em1Xzha>/Gbf1<+> PMID:39110251
- Lhx8 (LIM homeobox protein 8): Lhx8<tm1Lmgd>/Lhx8<tm1Lmgd> PMID:29329412
- Psap (prosaposin): Psap<tm2Suz>/Psap<tm2Suz> PMID:23446636; Psap<tm4.1Ggb>/Psap<tm4.1Ggb> PMID:23446636
- Tm9sf5 (transmembrane 9 superfamily member 5): Tm9sf5<em1Dzha>/Tm9sf5<em1Dzha> PMID:34635817
- Tubgcp4 (tubulin, gamma complex component 4): Tubgcp4<tm1Rzh>/Tubgcp4<+> PMID:31209365
